Organism: Saccharomyces cerevisiae S288C
Source: Alliance of Genome Resources disease annotations
Further genes annotated only to more specific terms: 403
Evidence codes: IEA electronic annotation

Associated genes (5):
- ERG10 (acetyl-CoA C-acetyltransferase): implicated via orthology, IEA based on ACAT1 (Hsa)
- NQM1 (sedoheptulose-7-phosphate:D-glyceraldehyde-3-phosphate transaldolase NQM1): implicated via orthology, IEA based on TALDO1 (Hsa), tald-1 (Cel)
- PMI40 (mannose-6-phosphate isomerase PMI40): implicated via orthology, IEA based on MPI (Hsa)
- TAL1 (sedoheptulose-7-phosphate:D-glyceraldehyde-3-phosphate transaldolase TAL1): implicated via orthology, IEA based on TALDO1 (Hsa), tald-1 (Cel)
- TPI1 (triose-phosphate isomerase TPI1): implicated via orthology, IEA based on TPI1 (Hsa)

Disease: carbohydrate metabolic disorder
An inherited metabolic disorder that affect the catabolism and anabolism of carbohydrates.
Identifier: DOID:2978
Synonyms: carbohydrate metabolism, inborn error; carbohydrate metabolism, inborn errors; disorder of carbohydrate transport and metabolism; inborn carbohydrate metabolism disorder; inborn errors of carbohydrate metabolism
Parent terms: is a inherited metabolic disorder
Child terms with annotated genes: PHGDH deficiency (2); glycogen metabolism disorder (21); Ogden syndrome (1); glycerol kinase deficiency (1); congenital disorder of deglycosylation (2); isolated glycolic aciduria (1); lactose intolerance (1); mucopolysaccharidosis (2); glucosephosphate dehydrogenase deficiency (2); primary hyperoxaluria (2); glycoproteinosis (3); pyruvate decarboxylase deficiency (8); pyruvate carboxylase deficiency disease (2); glucose metabolism disease (315); fructose-1,6-bisphosphatase deficiency (1); congenital disorder of glycosylation (40); multiple carboxylase deficiency (1); Fructose Metabolism, Inborn Errors (1); Pyruvate Metabolism, Inborn Errors (23); galactosemia (7)
